GO term: fructose-1-phosphate aldolase activity
Species: Sus scrofa
Database: Gene Ontology annotations
Description: Catalysis of the reaction: beta-D-fructose-1-phosphate = D-glyceraldehyde + dihydroxyacetone phosphate.
Identifier: GO:0061609
Parent terms: is a aldehyde-lyase activity
Aspect: molecular function
Evidence codes: IBA biological aspect of ancestor; IEA electronic annotation

Genes annotated directly (2):
- ALDOA (aldolase, fructose-bisphosphate A): enables, IEA
- ALDOB (aldolase, fructose-bisphosphate B): enables, IBA
